# smrt

Organism: Homo sapiens
Source: Harmonizome dataset GeneRIF Biological Term Annotations
Set type: biological term
Association: gene-biological term associations from literature-supported statements describing functions of genes
Measurement: association by literature curation

Genes (44):
- BCL6 (BCL6 transcription repressor)
- MIR16-1 (microRNA 16-1)
- RARA (retinoic acid receptor alpha)
- CHEK2 (checkpoint kinase 2)
- RXRA (retinoid X receptor alpha)
- MAPK1 (mitogen-activated protein kinase 1)
- TNF (tumor necrosis factor)
- NCOR2 (nuclear receptor corepressor 2)
- NR3C1 (nuclear receptor subfamily 3 group C member 1)
- BACH2 (BACH transcriptional regulator 2)
- PPARA (peroxisome proliferator activated receptor alpha)
- ESR1 (estrogen receptor 1)
- NR0B1 (nuclear receptor subfamily 0 group B member 1)
- BTRC (beta-transducin repeat containing E3 ubiquitin protein ligase)
- PGR (progesterone receptor)
- STAT5B (signal transducer and activator of transcription 5B)
- NCOA3 (nuclear receptor coactivator 3)
- NCOA1 (nuclear receptor coactivator 1)
- TP53 (tumor protein p53)
- HDAC3 (histone deacetylase 3)
- SPEN (spen family transcriptional repressor)
- RARB (retinoic acid receptor beta)
- THRA (thyroid hormone receptor alpha)
- PPARD (peroxisome proliferator activated receptor delta)
- ZBTB7A (zinc finger and BTB domain containing 7A)
- JAG2 (jagged canonical Notch ligand 2)
- NCOR1 (nuclear receptor corepressor 1)
- GPS2 (G protein pathway suppressor 2)
- CCND1 (cyclin D1)
- HDAC4 (histone deacetylase 4)
- CXCL8 (C-X-C motif chemokine ligand 8)
- CHUK (component of inhibitor of nuclear factor kappa B kinase complex)
- AHR (aryl hydrocarbon receptor)
- ABCB1 (ATP binding cassette subfamily B member 1)
- CSNK2A1 (casein kinase 2 alpha 1)
- SRC (SRC proto-oncogene, non-receptor tyrosine kinase)
- MAP2K1 (mitogen-activated protein kinase kinase 1)
- CTNNB1 (catenin beta 1)
- RELA (RELA proto-oncogene, NF-kB subunit)
- VDR (vitamin D receptor)
- AR (androgen receptor)
- RARG (retinoic acid receptor gamma)
- NR1I2 (nuclear receptor subfamily 1 group I member 2)
- CD40 (CD40 molecule)
